Organism: Drosophila melanogaster
Source: Alliance of Genome Resources disease annotations
Evidence codes: IEA electronic annotation

Associated genes (2):
- Aladin (aladin): implicated via orthology, IEA based on AAAS (Hsa), Aaas (Mmu)
- CG13137 (uncharacterized protein): implicated via orthology, IEA based on AAAS (Hsa), Aaas (Mmu)

Disease: triple-A syndrome
A syndrome characterized by achalasia, adrenal insufficiency and alacrima and has material basis in mutations in the AAAS gene that encodes ALADIN within the nuclear envelope and results in dysfunction of the autonomic nervous system.
Identifier: DOID:0050602
Synonyms: AAAS; AAAS-RELATED CONDITION; AAAS-RELATED DISORDERS; AAA syndrome; ACHALASIA-ADDISONIANISM-ALACRIMA (TRIPLE-A) SYNDROME; achalasia-addisonianism-alacrima syndrome
Parent terms: is a autosomal recessive disease; is a syndrome; is a Adrenal Insufficiency; is a achalasia
